# nephrotic syndrome type 13

Organism: Xenopus tropicalis
Source: Alliance of Genome Resources disease annotations
Evidence codes: IEA electronic annotation

A familial nephrotic syndrome characterized by early onset of steroid-resistant nephrotic syndrome and focal segmental glomerulosclerosis that has material basis in homozygous mutation in the NUP205 gene on chromosome 7q33.

Associated genes (1):
- nup205 (nucleoporin 205kDa): implicated via orthology, IEA based on NUP205 (Hsa)

Identifier: DOID:0080381
Synonyms: NPHS13; NUP205-RELATED CONDITION
Parent terms: is a autosomal recessive disease; is a familial nephrotic syndrome
